Gene set: Telopode
Species: Homo sapiens
Database: Harmonizome dataset COMPARTMENTS Text-mining Protein Localization Evidence Scores 2025
Link: http://amigo.geneontology.org/amigo/term/GO:0120327
Set type: cellular component
Association: protein-cellular component associations from automated text-mining of biomedical literature
Measurement: association by text-mining

Genes (294):
CD34, PDGFRA, KIT, FOXL1, PECAM1, WNT2B, RSPO3, PDGFRB, TMPO, PABIR2, LGR5, PPBP, PWWP3B, KCNN3, BMP5, PDPN, WNT5A, INTS6L, LYVE1, CAV1, BMP3, NES, THY1, SFRP1, MCAM,
PORCN, ITGB1, PAX7, BMP7, GLI1, TGFB1, GREM1, PPL, WNT4, BMP4, RBMX2, FBF1, OLFM4, DKK3, CHRDL1, WNT5B, ZBTB34, GJA1, NT5C, ERLN, QSOX1, VBP1, GREM2, EGF, RSPO1,
RNF128, RHOQ, CD68, GPR153, GZF1, WNT3, PDCD2, ACTA2, ENG, MYH14, PROM1, PTPRC, TMEM63C, COL4A5, CD44, HCN4, MMP9, CD177, PXDNL, PXDN, WLS, SOX6, ADAM18, PEG3, PROX1,
ENO2, MCFD2, TSR2, ANO1, ZNF672, UCHL1, MYH11, POU5F1, MANBAL, FAM9A, RAN, IL6, VWF, FHL2, BMP2, FN1, TAGLN, COL6A1, CACNA1G, E4F1, BIVM, FOXF1, EVA1B, DPYSL3, MYOD1,
MYF6, CPXCR1, SRPX2, DKK2, NANOG, TMLHE, CCL3, BMP6, MYF5, RSPO2, WNT9B, PDGFA, TNF, WIF1, DKK4, CD81, WNT3A, ATOH1, NDUFB11, NOG, CCL23, KLF4, CACNA1H, TTC23, CD63,
HMGA2, TM4SF1, DBNDD2, THOC2, COL4A6, FGF10, HBEGF, CD8A, CXCL1, CAPN2, ITGB4, CCL2, TASP1, ADAMDEC1, EDA, CXCL12, PALM2AKAP2, CTNNB1, CDIP1, FLT4, FGF13, CSPG4, IL1B, EPCAM, SFRP2,
POLA1, TM2D1, CXCL6, KITLG, CXXC1, ANPEP, IGF1, TBC1D2, TBCC, CCL13, PLTP, RIPPLY3, EFNB2, ABCB7, MMP10, SCGB3A2, FGF4, SOX9, TAGLN2, NWD1, APCDD1, NTRK1, IL13, PLVAP, MYOF,
SOS1, CDCA7, SH3GLB1, DLL4, FGF7, CCKAR, ZCCHC17, FGF6, MYOG, HHIP, PDE5A, HNF1A, GAPDH, IFNG, MSI1, RIPK2, NPPA, FGF9, ZFAND3, NAA11, IL10, ANG, COL1A1, PGR, FGF8,
FIBIN, ASCL2, SOX2, TSHR, TNFSF14, NKRF, WNT2, TPO, MMP12, CDH2, IL11, CALD1, CCM2, KCNMB3, CDH11, FBXL13, CCL7, TCF7L2, TRABD2A, GPER1, KRT19, VIM, FGF22, TAC1, FGF16,
FGF20, MYL9, REG4, PAF1, ALCAM, FGF17, FGF3, FGF18, RLN1, PAX3, OTOP2, FGF5, SHH, GATA4, KRT14, ESR1, FEZ2, COMMD7, PI16, ENTR1, DNASE1, TCF21, BET1L, PIK3CG, TAGLN3,
ADCY5, CIBAR1, NT5E, ABCG2, FKBP4, SLC2A1, HOPX, SH2D3C, IL2, NEUROD1, MMP3, FBXW4, ADRB1, NID1, S100B, CDH15, SMOC2, CLSTN1, PIK3CB, FMO5, FEM1C, CNN1, TEK, CYP2F1, ABCG8,
ITGAV, DKK1, PIK3CA, APOE, FZR1, TBX5, AKT1, AURKAIP1, MFAP4, SEMA3D, EDNRB, MEGF8, ASPN, VEGFD, YAP1, ATP8B4, DISP1, CD163, JAG1
